Organism: Canis lupus familiaris
Source: Gene Ontology annotations
Aspect: molecular function
Evidence codes: IEA electronic annotation

Genes annotated directly (2):
- PTDSS2 (phosphatidylserine synthase 2): enables, IEA
- PTDSS1 (phosphatidylserine synthase 1): enables, IEA

GO term: L-serine-phosphatidylethanolamine phosphatidyltransferase activity
Catalysis of the reaction: L-1-phosphatidylethanolamine + L-serine = L-1-phosphatidylserine + ethanolamine.
Identifier: GO:0106245
Parent terms: is a phosphotransferase activity, for other substituted phosphate groups
